Organism: Mus musculus
Source: MSigDB 2026.2.Mm, GO biological process

Members (9):
- Cblif (cobalamin binding intrinsic factor)
- Cubn (cubilin)
- Abcd4 (ATP-binding cassette, sub-family D member 4)
- Cd320 (CD320 antigen)
- Amn1 (antagonist of mitotic exit network 1)
- Lmbrd1 (LMBR1 domain containing 1)
- Abcc1 (ATP-binding cassette, sub-family C member 1)
- Amn (amnionless)
- Tcn2 (transcobalamin 2)

Set: GOBP_COBALAMIN_TRANSPORT
cobalamin transport
Exact source: GO:0015889
